Organism: Homo sapiens
Source: Enrichr library Rare Diseases AutoRIF Gene Lists
Set type: genes associated with a disease
Resource: https://amp.pharm.mssm.edu/geneshot/

Genes (45):
STAT6, CASZ1, IRF4, MARCO, MAPK1, PLCH2, DVL1, TNNT1, RET, SDHA, SKI, MYCN, TMEM127, PRKCZ, BCL2, MTM1, NAALADL2, INS, KCNJ11, TBX1, TNFRSF14, BCL6, SDHB, ACTA1, NF1,
VHL, NODAL, RERE, APP, TNNI2, PTER, CKM, CRKL, MYC, CAMTA1, KCNAB2, MMP23B, KIF1B, TNF, CHD5, CACNA1D, ABCC8, PRDM16, ABCC9, CHAT

Gene set: Chromosome 1p36 deletion syndrome
